positive regulation of granulocyte colony-stimulating factor production
Bos taurus, Gene Ontology annotations

Any process that activates or increases the frequency, rate, or extent of production of granulocyte colony-stimulating factor.

Identifier: GO:0071657
Synonyms: positive regulation of colony stimulating factor 3 (granulocyte) production; positive regulation of CSF3 production; positive regulation of filgrastim production; positive regulation of G-CSF production; positive regulation of granulocyte colony stimulating factor production; positive regulation of lenograstim production
Parent terms: is a regulation of granulocyte colony-stimulating factor production; is a positive regulation of macrophage colony-stimulating factor production
Regulates: positively regulates granulocyte colony-stimulating factor production
Aspect: biological process
Evidence codes: IEA electronic annotation

Genes annotated directly (1):
- CD34 (CD34 molecule): involved in, IEA
